receptor recycling
Arabidopsis thaliana, Gene Ontology annotations

The process that results in the return of receptor molecules to an active state and an active cellular location after they have been stimulated by a ligand. An active state is when the receptor is ready to receive a signal.

Identifier: GO:0001881
Parent terms: is a receptor metabolic process
Child terms with annotated genes: protein import into peroxisome matrix, receptor recycling (1)
Aspect: biological process
Evidence codes: IDA direct assay

Genes annotated directly (1):
- MAG1 (Calcineurin-like metallo-phosphoesterase superfamily protein): acts upstream of or within, IDA PMID:23263768

Further genes annotated to more specific terms (1):
- PEX4 (peroxin4)
